# putrescine biosynthesis III

Organism: Homo sapiens
Source: Biocyc, Enrichment Map gene sets

Genes (2):
ARG2, ODC1

Identifier: PWY-46
